# astrocyte activation involved in immune response

Organism: Mus musculus
Source: Gene Ontology annotations
Aspect: biological process
Evidence codes: IEA electronic annotation; IGI genetic interaction; IMP mutant phenotype; ISO sequence orthology

A change in the morphology or behavior of an astrocyte resulting from exposure to an activating factor such as a cellular or soluble ligand, leading to the initiation or perpetuation of an immune response.

Genes annotated directly (4):
- App (amyloid beta precursor protein): involved in, ISO
- Grn (granulin): involved in, IMP PMID:20026663
- Lrp1 (low density lipoprotein receptor-related protein 1): involved in, IGI with UniProtKB:P05067, UniProtKB:P49768 (part of cellular response to amyloid-beta; occurs in smooth muscle cell of the brain vasculature) PMID:23152628
- Psen1 (presenilin 1): involved in, IEA; ISO

Identifier: GO:0002265
Parent terms: is a cell activation involved in immune response; is a astrocyte activation
